microRNA set: N-acylethanolamine metabolic process (GO:0070291)
Species: Homo sapiens
Database: miEAA, GO Annotations indirect mature

microRNAs (275):
hsa-let-7b-5p, hsa-miR-1-5p, hsa-miR-100-3p, hsa-miR-100-5p, hsa-miR-10b-3p, hsa-miR-122-5p, hsa-miR-1229-3p, hsa-miR-1234-3p, hsa-miR-1237-5p, hsa-miR-1246, hsa-miR-1256, hsa-miR-127-5p, hsa-miR-1271-3p, hsa-miR-1303, hsa-miR-1304-3p, hsa-miR-1343-3p, hsa-miR-142-5p, hsa-miR-143-3p, hsa-miR-153-5p, hsa-miR-1587, hsa-miR-17-5p, hsa-miR-1827, hsa-miR-1910-3p, hsa-miR-1914-3p, hsa-miR-1915-5p,
hsa-miR-193a-3p, hsa-miR-193a-5p, hsa-miR-193b-3p, hsa-miR-193b-5p, hsa-miR-197-3p, hsa-miR-19a-5p, hsa-miR-19b-1-5p, hsa-miR-19b-2-5p, hsa-miR-2116-3p, hsa-miR-216a-5p, hsa-miR-218-5p, hsa-miR-219b-3p, hsa-miR-23a-5p, hsa-miR-23b-5p, hsa-miR-2467-3p, hsa-miR-26b-3p, hsa-miR-26b-5p, hsa-miR-297, hsa-miR-302f, hsa-miR-3065-5p, hsa-miR-3135a, hsa-miR-3135b, hsa-miR-3149, hsa-miR-3157-5p, hsa-miR-3160-3p,
hsa-miR-3170, hsa-miR-3176, hsa-miR-3184-5p, hsa-miR-3190-5p, hsa-miR-326, hsa-miR-330-5p, hsa-miR-335-5p, hsa-miR-338-5p, hsa-miR-339-5p, hsa-miR-34a-5p, hsa-miR-3529-5p, hsa-miR-3612, hsa-miR-3613-3p, hsa-miR-3620-5p, hsa-miR-3652, hsa-miR-3658, hsa-miR-3672, hsa-miR-3677-5p, hsa-miR-371b-5p, hsa-miR-373-5p, hsa-miR-377-5p, hsa-miR-378a-5p, hsa-miR-378g, hsa-miR-379-5p, hsa-miR-3922-3p,
hsa-miR-3928-5p, hsa-miR-3929, hsa-miR-3977, hsa-miR-411-5p, hsa-miR-423-5p, hsa-miR-4257, hsa-miR-4260, hsa-miR-4276, hsa-miR-4279, hsa-miR-4287, hsa-miR-4307, hsa-miR-431-5p, hsa-miR-4430, hsa-miR-4432, hsa-miR-4437, hsa-miR-4451, hsa-miR-4454, hsa-miR-4469, hsa-miR-4477a, hsa-miR-4478, hsa-miR-4487, hsa-miR-4488, hsa-miR-4492, hsa-miR-4494, hsa-miR-4498,
hsa-miR-4499, hsa-miR-4505, hsa-miR-450a-2-3p, hsa-miR-4513, hsa-miR-4535, hsa-miR-455-3p, hsa-miR-4649-3p, hsa-miR-4650-3p, hsa-miR-4656, hsa-miR-4659a-5p, hsa-miR-4659b-5p, hsa-miR-4662a-3p, hsa-miR-4666a-5p, hsa-miR-4666b, hsa-miR-4667-3p, hsa-miR-4667-5p, hsa-miR-4674, hsa-miR-4675, hsa-miR-4685-3p, hsa-miR-4695-5p, hsa-miR-4697-5p, hsa-miR-4700-5p, hsa-miR-4707-3p, hsa-miR-4716-5p, hsa-miR-4720-5p,
hsa-miR-4722-5p, hsa-miR-4741, hsa-miR-4756-3p, hsa-miR-4768-3p, hsa-miR-4770, hsa-miR-4771, hsa-miR-4772-3p, hsa-miR-4776-3p, hsa-miR-4776-5p, hsa-miR-4781-3p, hsa-miR-4797-5p, hsa-miR-4799-3p, hsa-miR-483-5p, hsa-miR-485-3p, hsa-miR-485-5p, hsa-miR-486-3p, hsa-miR-498-5p, hsa-miR-499a-5p, hsa-miR-5001-5p, hsa-miR-5007-5p, hsa-miR-5008-3p, hsa-miR-502-5p, hsa-miR-504-3p, hsa-miR-518c-5p, hsa-miR-5190,
hsa-miR-5194, hsa-miR-539-3p, hsa-miR-548a-5p, hsa-miR-548ab, hsa-miR-548ad-5p, hsa-miR-548ae-5p, hsa-miR-548ak, hsa-miR-548am-5p, hsa-miR-548ap-5p, hsa-miR-548aq-5p, hsa-miR-548ar-5p, hsa-miR-548as-5p, hsa-miR-548au-5p, hsa-miR-548av-5p, hsa-miR-548ay-5p, hsa-miR-548b-5p, hsa-miR-548bb-5p, hsa-miR-548c-3p, hsa-miR-548c-5p, hsa-miR-548d-5p, hsa-miR-548h-5p, hsa-miR-548i, hsa-miR-548j-5p, hsa-miR-548k, hsa-miR-548l,
hsa-miR-548o-5p, hsa-miR-548w, hsa-miR-548y, hsa-miR-550a-3-5p, hsa-miR-550a-5p, hsa-miR-550b-2-5p, hsa-miR-555, hsa-miR-5572, hsa-miR-558, hsa-miR-5588-5p, hsa-miR-559, hsa-miR-5590-3p, hsa-miR-5590-5p, hsa-miR-5690, hsa-miR-5691, hsa-miR-5692a, hsa-miR-5698, hsa-miR-5700, hsa-miR-5702, hsa-miR-5787, hsa-miR-597-3p, hsa-miR-6086, hsa-miR-6088, hsa-miR-615-3p, hsa-miR-615-5p,
hsa-miR-616-5p, hsa-miR-636, hsa-miR-637, hsa-miR-647, hsa-miR-6499-3p, hsa-miR-650, hsa-miR-6511a-5p, hsa-miR-6516-5p, hsa-miR-653-3p, hsa-miR-665, hsa-miR-6734-5p, hsa-miR-6736-3p, hsa-miR-6737-3p, hsa-miR-6737-5p, hsa-miR-6738-5p, hsa-miR-6740-5p, hsa-miR-6742-3p, hsa-miR-675-3p, hsa-miR-6755-5p, hsa-miR-6764-3p, hsa-miR-6778-3p, hsa-miR-6783-3p, hsa-miR-6787-3p, hsa-miR-6792-5p, hsa-miR-6793-3p,
hsa-miR-6805-3p, hsa-miR-6806-3p, hsa-miR-6808-5p, hsa-miR-6812-5p, hsa-miR-6817-3p, hsa-miR-6819-5p, hsa-miR-6822-3p, hsa-miR-6824-3p, hsa-miR-6829-5p, hsa-miR-6832-5p, hsa-miR-6840-3p, hsa-miR-6841-3p, hsa-miR-6842-3p, hsa-miR-6846-5p, hsa-miR-6848-5p, hsa-miR-6852-5p, hsa-miR-6855-3p, hsa-miR-6855-5p, hsa-miR-6864-3p, hsa-miR-6867-3p, hsa-miR-6869-5p, hsa-miR-6881-5p, hsa-miR-6884-5p, hsa-miR-6887-3p, hsa-miR-6889-3p,
hsa-miR-6890-3p, hsa-miR-6890-5p, hsa-miR-6893-5p, hsa-miR-7107-5p, hsa-miR-7108-3p, hsa-miR-711, hsa-miR-7113-3p, hsa-miR-7155-5p, hsa-miR-7157-3p, hsa-miR-7159-5p, hsa-miR-7160-5p, hsa-miR-760, hsa-miR-762, hsa-miR-7704, hsa-miR-7856-5p, hsa-miR-8054, hsa-miR-8057, hsa-miR-8084, hsa-miR-8087, hsa-miR-8089, hsa-miR-892b, hsa-miR-924, hsa-miR-939-3p, hsa-miR-940, hsa-miR-99a-5p
